Organism: Mus musculus
Source: Rat Genome Database disease ontology annotations
Evidence codes: IAGP association of genotype and phenotype; IEP expression pattern; ISO sequence orthology

Genes annotated directly (4):
- Hif1a (hypoxia inducible factor 1, alpha subunit): treatment, IEP PMID:19741171
- Lmna (lamin A): ISO PMID:12927431
- Ptpn11 (protein tyrosine phosphatase, non-receptor type 11): ISO from ClinVar PMID:25741868
- Wrn: IAGP from MouseDO; ISO from OMIM; ISO from ClinVar PMID:10069711; 2 more

Disease: Werner syndrome
A progeroid syndrome characterized by premature aging and age-related phenotypes such as atherosclerosis, arteriosclerosis, cataracts, osteoporosis, soft tissue calcification, premature thinning, graying, and loss of hair, as well as a high incidence of some types of cancers and that has material basis in mutations in the WRN gene, on chromosome 8.
Identifier: DOID:5688
Synonyms: adult premature ageing syndrome; adult premature aging syndrome; adult progeria; Werner's syndrome; Werners syndrome; WRN
Parent terms: is a autosomal recessive disease; is a progeroid syndrome; is a Premature Aging; is a DNA Repair-Deficiency Disorders
